heparan sulfate proteoglycan biosynthetic process
Drosophila melanogaster, Gene Ontology annotations

The chemical reactions and pathways resulting in the formation of heparan sulfate proteoglycans, which consist of a core protein linked to a heparan sulfate glycosaminoglycan. The heparan sulfate chain is composed of the repeating disaccharide unit beta-(1,4)-N-acetyl-D-glucosamine-alpha-(1,4)-hexuronic acid, the former being either sulfated or deacetylated on its amino group as well as sulfated on one of its hydroxyl groups, and the latter being e a mixture of sulfated and nonsulfated D-glucuronic and L-iduronic acids. Heparan sulfate chains are covalently linked to serine/threonine residues (O-linked) of the core protein via a tetrasaccharide linker sequence (xylose-galactose-galactose-glucuronate).

Identifier: GO:0015012
Synonyms: heparan sulfate proteoglycan anabolism; heparan sulfate proteoglycan biosynthesis; heparan sulfate proteoglycan formation; heparan sulfate proteoglycan synthesis; heparan sulphate proteoglycan biosynthesis; heparan sulphate proteoglycan biosynthetic process
Parent terms: is a proteoglycan biosynthetic process; is a heparan sulfate proteoglycan metabolic process; is a protein O-linked glycosylation via xylose
Child terms with annotated genes: glycosaminoglycan-protein linkage region biosynthetic process (4)
Aspect: biological process
Evidence codes: IBA biological aspect of ancestor; IDA direct assay; IEA electronic annotation; IGI genetic interaction; IMP mutant phenotype; ISS sequence or structural similarity

Genes annotated directly (17):
- beta3GalTII (beta-1,3-Galactosyltransferase II): involved in, IGI with oxt PMID:18165227; IGI with Papss PMID:18165227; IGI with sotv PMID:18165227; IGI with Hs3st-B PMID:18165227; 3 more
- beta4GalT7 (beta-4-galactosyltransferase 7): involved in, IMP PMID:12215432
- botv (brother of tout-velu): involved in, IDA PMID:11832488; IMP PMID:14645127; IMP PMID:14998928; IDA PMID:16303756; 2 more
- GlcAT-I (Glucuronyltransferase I): involved in, ISS
- Hs2st (Heparan sulfate 2-O-sulfotransferase): involved in, IMP PMID:16966419; IMP PMID:21147759; IMP PMID:30869121; IBA; 1 more
- Hs3st-A (Heparan sulfate 3-O sulfotransferase-A): involved in, ISS
- Hs3st-B (Heparan sulfate 3-O sulfotransferase-B): involved in, IMP PMID:15452147
- Hs6st (Heparan sulfate 6-O-sulfotransferase): involved in, IMP PMID:16966419; IMP (causally upstream of positive regulation of BMP signaling pathway; causally upstream of positive regulation of canonical Wnt signaling pathway) PMID:21147759; IMP PMID:30869121; IBA
- Hsepi (Heparan sulfate C5-epimerase): involved in, IMP PMID:21147759; IMP PMID:30869121; IEA; IBA
- oxt (peptide O-xylosyltransferase): involved in, IDA PMID:11929872; IMP PMID:25940448; IBA; IEA
- Papst2 (PAPS transporter 2): involved in, IMP PMID:20816216
- sfl (sulfateless): involved in, IMP PMID:10806213; IMP (causally upstream of positive regulation of BMP signaling pathway; causally upstream of positive regulation of canonical Wnt signaling pathway) PMID:21147759; IBA; IEA
- sgl (sugarless): involved in, IMP PMID:10806213; IMP PMID:9217004
- sll (slalom): involved in, IMP PMID:20816216
- sotv (sister of tout-velu): involved in, IMP PMID:14645127; IMP PMID:14998928; IMP PMID:15056609; IDA PMID:16303756; 2 more
- Sulf1 (Sulfated): involved in, IMP PMID:20637191; IMP PMID:30869121
- ttv (tout-velu): involved in, IMP PMID:10549295; IMP PMID:11832488; IMP PMID:14645127; IMP PMID:14998928; 6 more
